Hoxa11 (homeobox A11)
Mus musculus, TransmiR v3, ChIP-seq

Level 1: binding at a predicted promoter (30):
mmu-let-7g, mmu-mir-101c, mmu-mir-10a, mmu-mir-12196, mmu-mir-12202, mmu-mir-135b, mmu-mir-151, mmu-mir-1941, mmu-mir-1951, mmu-mir-196b, mmu-mir-3074-1, mmu-mir-3095, mmu-mir-449a, mmu-mir-449b, mmu-mir-449c, mmu-mir-6236, mmu-mir-6355, mmu-mir-6384, mmu-mir-669n, mmu-mir-6934, mmu-mir-7023, mmu-mir-7051, mmu-mir-7061, mmu-mir-717, mmu-mir-760,
mmu-mir-7655, mmu-mir-7675, mmu-mir-7a-2, mmu-mir-873a, mmu-mir-876

Level 2: binding at a promoter supported by high-throughput data (15):
mmu-mir-10b, mmu-mir-138-2, mmu-mir-181a-2, mmu-mir-181b-2, mmu-mir-199a-2, mmu-mir-199b, mmu-mir-214, mmu-mir-3064, mmu-mir-3154, mmu-mir-5124a, mmu-mir-5133, mmu-mir-615, mmu-mir-688, mmu-mir-6944, mmu-mir-7006
